Set: proteoglycan biosynthetic process (GO:0030166)
Species: Drosophila melanogaster
Database: FlyEnrichr library GO Biological Process 2018
Set type: genes annotated to a Gene Ontology biological process

Genes (17):
- beta3GalTII (beta-1,3-Galactosyltransferase II)
- beta4GalT7 (beta-4-galactosyltransferase 7)
- botv (brother of tout-velu)
- CG5276 (uncharacterized protein)
- Efr (ER GDP-fucose transporter)
- GlcAT-I (Glucuronyltransferase I)
- GlcAT-P (Glucuronyltransferase P)
- GlcAT-S (Glucuronyltransferase S)
- Hs2st (Heparan sulfate 2-O-sulfotransferase)
- Hs6st (Heparan sulfate 6-O-sulfotransferase)
- Hsepi (Heparan sulfate C5-epimerase)
- oxt (peptide O-xylosyltransferase)
- Papst2 (PAPS transporter 2)
- sfl (sulfateless)
- sgl (sugarless)
- sll (slalom)
- ttv (tout-velu)
